GO term: induction of bacterial agglutination
Species: Danio rerio
Database: Gene Ontology annotations
Description: Any process in which infecting bacteria are clumped together by a host organism.
Identifier: GO:0043152
Parent terms: is a antibacterial humoral response
Aspect: biological process
Evidence codes: IDA direct assay

Genes annotated directly (1):
- tmsb (thymosin, beta): acts upstream of or within, IDA PMID:30703548
